Organism: Mus musculus
Source: miEAA, GO Annotations indirect mature

microRNAs (124):
mmu-miR-202-3p, mmu-miR-3081-3p, mmu-miR-211-5p, mmu-miR-181b-5p, mmu-miR-16-5p, mmu-miR-3103-3p, mmu-miR-134-5p, mmu-miR-93-5p, mmu-miR-410-5p, mmu-miR-3095-3p, mmu-miR-188-5p, mmu-miR-142a-3p, mmu-miR-1198-5p, mmu-miR-223-3p, mmu-miR-296-5p, mmu-miR-344d-3p, mmu-miR-3095-5p, mmu-miR-214-3p, mmu-miR-764-5p, mmu-miR-466o-3p, mmu-miR-5110, mmu-miR-1264-3p, mmu-miR-466n-5p, mmu-miR-669f-3p, mmu-miR-467f,
mmu-miR-135a-2-3p, mmu-miR-692, mmu-miR-297c-5p, mmu-miR-320-3p, mmu-miR-3093-3p, mmu-miR-122-5p, mmu-miR-743b-3p, mmu-miR-20a-5p, mmu-miR-297b-3p, mmu-miR-466a-3p, mmu-miR-1b-5p, mmu-miR-124-3p, mmu-miR-466l-3p, mmu-miR-369-3p, mmu-let-7i-5p, mmu-miR-106b-5p, mmu-miR-20b-5p, mmu-miR-466j, mmu-miR-3473d, mmu-miR-466e-5p, mmu-miR-466b-3p, mmu-miR-208a-5p, mmu-miR-362-3p, mmu-miR-5101, mmu-miR-329-3p,
mmu-miR-7b-5p, mmu-miR-466i-3p, mmu-miR-1934-5p, mmu-miR-34b-5p, mmu-miR-669m-5p, mmu-miR-149-5p, mmu-miR-98-5p, mmu-miR-1894-5p, mmu-miR-3969, mmu-miR-377-3p, mmu-miR-344e-3p, mmu-miR-30e-5p, mmu-miR-297b-5p, mmu-miR-505-5p, mmu-miR-466a-5p, mmu-miR-301b-3p, mmu-miR-23b-3p, mmu-miR-2139, mmu-miR-425-5p, mmu-miR-26a-5p, mmu-miR-324-3p, mmu-miR-466n-3p, mmu-miR-9-5p, mmu-miR-1187, mmu-miR-669m-3p,
mmu-miR-466c-3p, mmu-miR-466f-3p, mmu-miR-466h-5p, mmu-miR-466p-5p, mmu-miR-26b-5p, mmu-miR-3069-3p, mmu-miR-467g, mmu-miR-674-5p, mmu-miR-199a-5p, mmu-miR-1964-5p, mmu-miR-5098, mmu-miR-466i-5p, mmu-miR-466k, mmu-miR-410-3p, mmu-miR-466p-3p, mmu-miR-466d-5p, mmu-miR-3100-3p, mmu-miR-466m-5p, mmu-miR-375-3p, mmu-miR-466e-3p, mmu-miR-146a-5p, mmu-miR-125a-5p, mmu-miR-680, mmu-miR-541-5p, mmu-miR-24-3p,
mmu-miR-146a-3p, mmu-miR-743a-3p, mmu-miR-511-3p, mmu-miR-204-5p, mmu-miR-374b-5p, mmu-miR-5108, mmu-miR-130a-3p, mmu-miR-340-5p, mmu-miR-466l-5p, mmu-miR-297a-5p, mmu-miR-466d-3p, mmu-miR-466m-3p, mmu-miR-210-3p, mmu-miR-331-5p, mmu-miR-761, mmu-miR-17-5p, mmu-miR-1a-3p, mmu-miR-155-5p, mmu-miR-106a-5p, mmu-miR-142a-5p, mmu-miR-542-3p, mmu-miR-144-3p, mmu-miR-1896, mmu-miR-1199-5p

microRNA set: positive regulation of T cell proliferation (GO:0042102)
